Gene set: Estradiol (HMDB00151)
Species: Homo sapiens
Database: Enrichr library HMDB Metabolites
Set type: enzymes and proteins linked to a metabolite
Resource: http://www.hmdb.ca/downloads

Genes (51):
UGT2B4, CYP2C8, HSD17B7, CYP3A7, UGT2B11, UGT1A6, UGT1A1, UGT1A8, UGT1A5, CYP2A7, HSD17B12, UGT1A7, HSD17B1, CYP2C19, ESR2, CYP2A13, HSD17B8, CYP2J2, HSD17B2, CYP2D6, UGT2B17, CYP2B6, CYP3A43, CYP4B1, UGT1A10,
UGT2A1, HSD17B6, UGT2B15, CYP1B1, UGT1A4, CYP3A4, CYP2C9, CYP1A2, CYP2E1, UGT1A3, CYP4Z1, UGT1A9, UGT2A3, ESR1, CYP3A5, HSD17B11, UGT2B10, NR1I2, CYP19A1, CYP2F1, CYP4X1, CYP2A6, CYP1A1, CYP2S1, UGT2B28,
SHBG
